Organism: Rattus norvegicus
Source: Gene Ontology annotations
Aspect: cellular component
Evidence codes: IBA biological aspect of ancestor; IEA electronic annotation; ISO sequence orthology

Genes annotated directly (2):
- Atxn7l3 (ataxin 7-like 3): part of, IBA; IEA; ISO
- Eny2 (ENY2, transcription and export complex 2 subunit): part of, IEA; ISO

GO term: DUBm complex
A protein complex that forms part of SAGA-type complexes SAGA and SLIK, and mediates deubiquitination of histone H2B. In S. cerevisiae, the DUBm consists of the proteins Ubp8p, Sgf11p, Sus1p, and Sgf73p.
Identifier: GO:0071819
Synonyms: deubiquitinating module; deubiquitination module
Parent terms: is a nuclear protein-containing complex
